positive regulation of jnk cascade
Homo sapiens, Harmonizome dataset GO Biological Process Annotations 2015

Any process that activates or increases the frequency, rate or extent of signal transduction mediated by the JNK cascade. (Gene Ontology, GO_0046330)

Link: http://amigo.geneontology.org/amigo/term/GO:0046330
Set type: biological process

Genes (107):
ANKRD6, AXIN1, BIRC7, CARD9, CCL19, CCL21, CCN2, CCR7, CD27, CDC42, DAB2, DAB2IP, DAXX, DBNL, DIXDC1, DUSP15, DUSP19, DUSP22, DVL2, DVL3, EDA2R, EDN1, EPHA4, ERCC6, F2RL1,
FCER1A, FGF19, FLT4, FZD10, FZD4, FZD5, FZD7, FZD8, GAB1, GADD45A, GADD45B, GADD45G, HACD3, HIPK2, HRAS, IL1A, IL1B, IL1RN, LTBR, MAGI3, MAP2K4, MAP2K7, MAP3K1, MAP3K10, MAP3K11,
MAP3K2, MAP3K20, MAP3K21, MAP3K4, MAP3K5, MAP3K6, MAP3K7, MAP3K9, MAP4K1, MAP4K2, MAP4K5, MAPK8IP3, MDFI, MDFIC, MINK1, MUL1, NOD1, NOD2, NOX1, NRK, PAK1, PKN1, PLCB1, PTK2B, PYCARD,
RIPK1, RIPK2, SASH1, SDCBP, SERPINF2, SPAG9, STK3, SYK, TAOK1, TAOK2, TAOK3, TIRAP, TLR3, TLR4, TLR6, TLR9, TNF, TNFRSF11A, TNFSF11, TNIK, TPD52L1, TRAF2, TRAF4, TRAF6, UNC5CL,
VANGL2, WNT16, WNT5A, WNT7A, WNT7B, ZEB2, ZNF622
